# GO0000187 activation of mapk activity

Organism: Mus musculus
Source: miEAA, miRWalk GO mature

microRNAs (33):
- mmu-miR-124-3p
- mmu-miR-301b-3p
- mmu-miR-122-5p
- mmu-mir-483
- mmu-miR-34b-5p
- mmu-miR-362-5p
- mmu-miR-541-5p
- mmu-miR-29b-3p
- mmu-miR-205-5p
- mmu-let-7b-5p
- mmu-miR-340-5p
- mmu-miR-221-3p
- mmu-miR-449a-5p
- mmu-miR-222-3p
- mmu-let-7e-5p
- mmu-miR-324-3p
- mmu-miR-30e-5p
- mmu-miR-758-3p
- mmu-miR-351-5p
- mmu-miR-223-3p
- mmu-miR-149-5p
- mmu-miR-136-5p
- mmu-miR-19b-3p
- mmu-miR-181a-5p
- mmu-miR-297a-5p
- mmu-miR-17-5p
- mmu-miR-7b-5p
- mmu-miR-494-3p
- mmu-miR-425-5p
- mmu-let-7e
- mmu-miR-125b-5p
- mmu-miR-298-5p
- mmu-miR-31-5p
